ventral intermandibularis anterior
Danio rerio, ZFIN single-gene phenotypes, by affected structure or process

Is a mandibular muscle that attaches to Meckel's cartilage and functions during jaw closing.

Identifier: ZFA:0007008
Synonyms: intermandibularis anterior; ventral intermandibulari anterior
Parent terms: is a anatomical entity; is a muscle
Aspect: zebrafish anatomy

Genes whose perturbation gives this phenotype (8):
- smyd1b (SET and MYND domain containing 1b): (decreased amount) smyd1b<sa15678/sa15678> ZDB-PUB-210508-1; (decreased distribution) smyd1b<sa15678/sa15678> ZDB-PUB-210508-1
- ric1 (RIC1 homolog, RAB6A GEF complex partner 1): (position) ric1<m641/m641> (AB) ZDB-PUB-200115-5; (shortened) ric1<m641/m641> (AB) ZDB-PUB-200115-5; (shortened) ric1<m713/m713> (AB) ZDB-PUB-200115-5; 3 more
- gdf3 (growth differentiation factor 3): (absent) gdf3<fb20a/fb20a> ZDB-PUB-180802-10
- ext2 (exostosin glycosyltransferase 2): (shortened) ext2<to273b/to273b> ZDB-PUB-140513-351; (increased width) ext2<to273b/to273b> ZDB-PUB-140513-351
- edn1 (endothelin 1): (physical object quality) edn1<tf216b/tf216b> ZDB-PUB-000824-27
- cyp26b1 (cytochrome P450 family 26 subfamily B member 1): (skeletal muscle cell mislocalised) cyp26b1<b1024/b1024>; au101Tg; y1Tg ZDB-PUB-171212-10
- psmb1 (proteasome 20S subunit beta 1): (decreased size) psmb1<hi2939Tg/hi2939Tg> ZDB-PUB-240823-2
- tbx1 (T-box transcription factor 1): (absent) tbx1<tu285/tu285> ZDB-PUB-180802-10
